Structure: MSppappa
Species: Caenorhabditis elegans
Database: WormBase anatomy annotations
Description: Embryonic cell of pedigree MSppappa.
Identifier: WBbt:0006318
Parent terms: is a body wall muscle cell from MS lineage; is a embryonic cell; is a DMR muscle

Genes expressed here (3):
- egl-18 (Putative transcription factor egl-18): WBPaper00004833
- elt-6 (Transcription factor elt-6): WBPaper00004833
- hlh-1 (Myoblast determination protein 1 homolog): WBPaper00001358

Genes expressed here: WBPaper00040986 (4):
- C50F7.5 (Basic proline-rich protein)
- cdc-5L (Cell division cycle 5-like protein)
- fkh-4 (Forkhead box protein fkh-4)
- pal-1 (Homeobox protein pal-1)
